Relations of Homo sapiens TMEM51 in MSigDB transcription factor motif sets, through Pathway Commons

TMEM51 has its expression controlled by HNF1A; LEF1; MAZ.